water channel activity (GO:0015250)
Mus musculus, miEAA, GO Annotations indirect mature

microRNAs (23):
mmu-miR-10a-5p, mmu-miR-10b-5p, mmu-miR-1195, mmu-miR-1199-5p, mmu-miR-1298-5p, mmu-miR-136-5p, mmu-miR-181a-5p, mmu-miR-181b-5p, mmu-miR-181c-5p, mmu-miR-181d-5p, mmu-miR-1952, mmu-miR-3089-5p, mmu-miR-339-5p, mmu-miR-3473c, mmu-miR-431-5p, mmu-miR-664-3p, mmu-miR-665-3p, mmu-miR-669e-5p, mmu-miR-694, mmu-miR-706, mmu-miR-804, mmu-miR-876-5p, mmu-miR-9-5p
